Organism: Homo sapiens
Source: Enrichr library Tissue Protein Expression from ProteomicsDB
Set type: proteins with high abundance in a cell line or tissue by mass spectrometry
Resource: https://www.proteomicsdb.org/

Genes (301):
ABHD1, ACSM4, ADAMTS8, ADAR, AGPAT5, ALG12, AMPD1, ANKRD23, ANKRD55, ARAF, ARL4D, ART5, AXIN2, B9D2, BATF2, BCORP1, BEX5, BFAR, BMP2K, BMPR2, BRD3, C12orf56, C1QTNF8, C3P1, CAMK2B,
CASTOR3P, CDCA8, CDR2, CENPP, CEP164, CHCHD6, CIB2, CIP2A, CITED4, CKLF, CLMN, CLRN2, CNBD1, CNOT1, CNTF, CORIN, COX7A2L, CTC1, CTR9, DAOA, DCLRE1B, DDX11L8, DERL2, DHRS12, DLL3,
DNAAF5, DPY19L1, DUS4L, DUSP5, DYNC2H1, DYNLT2B, DYNLT4, EAPP, EDAR, EGFL8, EID1, EID2, EIF2B4, EPHA4, EPHA7, ETV5, EVC2, EYS, FAM151B, FAM182A, FAM194C, FANCI, FAU, FBXL17, FGF21,
FIBCD1, FOXQ1, FYN, GBA1, GCNT2, GFI1B, GLE1, GPAA1, GPR137B, GPR150, GPR19, GRK1, GUCA1B, HAND2, HDX, HEATR5B, HERC2P3, HES6, HIPK2, HLA-DQA2, HLA-H, HOXC5, HOXD9, HRCT1, HS3ST6,
HSPB9, IFNA10, IFNB1, IGF1R, IL17A, IL20RA, IL33, IL5, IL7R, INCENP, IQGAP3, ISL1, KCNB1, KCNV1, KCTD19, KDM4D, KIF3B, KIRREL3, KLHL13, KLHL20, KLHL5, KLHL6, KRT84, KRTAP13-2, KRTAP19-5,
LCE3D, LCK, LCLAT1, LINC00299, LINC00301, LINC00470, LNX2, LPGAT1, LTBR, MAP4K3, MAPK11, MARK3, MAU2, MCM4, MCM5, MED1, MEI4, MELK, MMP28, MMS22L, MYO19, MYO5C, NACA4P, NARF, NAT1,
NBEAL1, NCAPD3, NCAPG2, NDUFB11, NDUFB7, NECAB2, NECAB3, NEUROG2, NFKBIL1, NLRC3, NPAS4, NPRL2, NR4A1, OLIG1, OR13C8, OR14C36, OR14J1, OR52A5, OR5AC2, OR6T1, P2RY4, PABPC5, PAK6, PCDH20, PCDHB13,
PCDHGA2, PCGF1, PCSK4, PDCD1, PET117, PGBD4, PHLDB3, PIP5K1B, PITX3, PKN3, PLAAT4, PNPLA3, PP2D1, PPARGC1A, PPP1R3F, PPP3R2, PRAG1, PRECSIT, PRKD2, PRR3, PRRX2, PVRIG, RASGEF1C, RBFOX3, RBM14,
RFC3, RGL2, RGS8, RIMKLB, RNF145, RPTOR, RTTN, SACK1A, SACK1E, SAG, SAMD11, SAXO4, SCG3, SEC16A, SEC24B, SEC24C, SERHL, SERTAD2, SH2D4B, SHPRH, SIK1, SLC16A7, SLC1A3, SLC25A16, SLC25A35,
SLC25A37, SLC35A2, SLC35B1, SLC35B4, SLC35E1, SLC39A13, SLC43A3, SLC44A3, SLC61A1, SMC2, SMC4, SMG1, SMOX, SNAI3, SPSB4, SPTSSB, SPZ1, SRD5A3, SRRM3, SRY, STARD6, STEAP1B, SUGP2, SV2C, SYCP2L,
SYVN1, TAS2R8, TBCK, TEC, TESK1, TESK2, TIRAP, TMEM101, TMEM138, TMEM161A, TMEM218, TMEM229B, TMEM268, TMPRSS9, TNFAIP1, TNS3, TRIM31, TROAP, TSPAN10, TTLL1, TUBGCP6, TWIST1, TYK2, UBE2W, UBE3B,
UBXN10, USP34, USP8, UXS1, VAV2, VOPP1, VPS50, VPS52, WDR53, XPO4, XRCC3, YIF1B, ZAN, ZDHHC13, ZNF140, ZNF324, ZNF512, ZNF524, ZNF577, ZNF688, ZNF699, ZNF773, ZNF776, ZNF839, ZSCAN4,
ZSWIM5

Gene list: UPCI:SCC154
